# Mesothelial cells in Pancreas

Organism: Homo sapiens
Source: Enrichr library Descartes Cell Types and Tissue 2021
Set type: marker genes of a cell type
Resource: https://descartes.brotmanbaty.org/bbi/human-gene-expression-during-development/

Genes (109):
COX6B2 PRELID1P1 A3GALT2 KLK7 FAM13A-AS1 SCEL TIMM23B SILC1 SMTNL2 RPL19P21 CA9 LHFPL1 CST6 PI4KAP1 TGM1 RSPO1 GPRC5A GDPD4 SPHKAP OTOGL NONOP2 SLAIN1 DAW1 GAS1 FAM153B
KLK10 MYRF CCBE1 ALDH1A2 UPK3B ATP7B ARL13A RN7SL233P PPP2R2C MT1A TFPI2 ZNF32-AS3 COL8A1 KLF5 SERTM1 ALOX15 RARRES1 SI MUC16 COL11A1 RSPH10B2 C19orf33 KIF25 INMT RPL23P8
CLDN1 ADAMTS20 CLDN15 LINC00922 GRIN3A RAET1E RPS3AP44 CRB2 BNC1 LINC03041 FOLH1B TMEM151A VMO1 CELF2-AS2 LRRN4 EXTL1 WNT2B CFB WT1 KLHL10 TNNT1 VRTN CPA4 GNGT1 LINC00842
KRT18P10 CLCA2 CPA3 PLA2G10 LINC00710 FGF1 ADGRD1 HCG20 ITPKC BDKRB1 PLA2G2A BRINP2 GLRA1 CHAC1 AOX1 SLC6A3 HAS1 NFATC2 KLK11 CLIC5 VTN MIR335 GFPT2 RUMY4 RPL3P12
NEK5 GSDME RNA5SP466 RPRM PTPRQ KLK5 LRP2 SERTAD4-AS1 MSLN
